Disease: nonsyndromic congenital nail disorder 1
Species: Rattus norvegicus
Database: Alliance of Genome Resources disease annotations
Description: A nonsyndromic congenital nail disorder that is characterized by excessive longitudinal striations and numerous superficial pits on the nails, which have a distinctive rough, sand paper-like appearance.
Identifier: DOID:0080079
Synonyms: claw-shaped nails; ISOLATED NAIL ANOMALY; isolated onychodystrophy totalis; NDNC10; nonsyndromic congenital nail disorder 10; twenty-nail dystrophy
Parent terms: is a autosomal dominant disease; is a nonsyndromic congenital nail disorder
Evidence codes: IEA electronic annotation

Associated genes (1):
- Fzd6 (frizzled class receptor 6): implicated via orthology, IEA based on FZD6 (Hsa)
